quadriceps femoris muscle
Mus musculus, Alliance of Genome Resources curated wild-type expression

Identifier: EMAPA:19146
Parent terms: is a upper leg muscle
Child terms with annotated genes: vastus intermedius (2); vastus lateralis (1); vastus medialis (1); rectus femoris (3)
Aspect: anatomical structure

Genes expressed here (288):
- Ap4e1: (TS28, knock-in reporter) PMID:24194600
- Nfil3: (TS28, knock-in reporter) PMID:24194600
- Mbnl1: (TS28, western) PMID:22846424
- Clock: (TS28, RT-PCR) PMID:35149920
- Akap9: (TS28, RT-PCR) PMID:36627242
- Cdkn1a: (TS28, knock-in reporter) PMID:24194600
- Dbn1: (TS28, knock-in reporter) PMID:24194600
- Slc41a1: (TS28, knock-in reporter) PMID:24194600
- Lemd2: (TS28, western) PMID:33514739
- Ryr1: (TS28, western) PMID:25640239; (TS28, western) PMID:9384575; 1 more
- Rps6kb1: (TS28, western) PMID:33514739
- Selenop: (TS26, RT-PCR) PMID:21858002
- Fzd4: (TS28, knock-in reporter) PMID:24194600
- Wdpcp: (TS28, RT-PCR) PMID:34225660
- Pdgfa: (TS28, knock-in reporter) PMID:25166724
- Col1a1: (TS28, immunohistochemistry) PMID:24563484
- Ryr3: (TS28, immunohistochemistry) PMID:21858002; (TS28, western) PMID:9384575
- Mir499: (TS28, northern) PMID:20154144
- Col6a1: (TS28, immunohistochemistry) PMID:24563484; (TS28, immunohistochemistry) PMID:18276594
- Ncoa5: (TS28, knock-in reporter) PMID:24194600
- Adam23: (TS27, RT-PCR) PMID:24589776; (TS28, RT-PCR) PMID:24589776
- Dmp1: (TS28, knock-in reporter) PMID:24194600
- Micos13: (TS28, knock-in reporter) PMID:24194600
- Cib2: (TS28, immunohistochemistry) PMID:18611855
- Igf2bp2: (TS28, western) PMID:21576258
- Camta2: (TS28, knock-in reporter) PMID:24194600
- Msrb1 (methionine sulfoxide reductase B1): (TS26, RT-PCR) PMID:21858002
- Sgpl1: (TS28, knock-in reporter) PMID:24194600
- Tmub2: (TS28, knock-in reporter) PMID:24194600
- Col6a5: (TS28, immunohistochemistry) PMID:18276594; (TS28, immunohistochemistry) PMID:24563484
- Trim54: (TS28, immunohistochemistry) PMID:10953002; (TS28, western) PMID:10953002
- Higd2a (HIG1 domain family, member 2A): (TS28, knock-in reporter) PMID:24194600
- Atp2b1: (TS28, knock-in reporter) PMID:24194600
- Nxn (nucleoredoxin): (TS28, knock-in reporter) PMID:24194600
- Retsat: (TS28, knock-in reporter) PMID:24194600
- Mettl21c: (TS28, western) PMID:29719249
- Col6a6: (TS28, immunohistochemistry) PMID:18276594; (TS28, immunohistochemistry) PMID:24563484
- C9orf72: (TS28, knock-in reporter) PMID:24194600
- Antkmt (adenine nucleotide translocase lysine methyltransferase): (TS28, knock-in reporter) PMID:24194600
- Dlg5: (TS28, knock-in reporter) PMID:24194600
- Nefm: (TS28, immunohistochemistry) PMID:33514739
- Mbd6: (TS28, knock-in reporter) PMID:24194600
- Txn2: (TS26, RT-PCR) PMID:21858002
- Rasd1: (TS28, knock-in reporter) PMID:24194600
- Wnt11: (TS28, knock-in reporter) PMID:24194600
- Col6a2: (TS28, immunohistochemistry) PMID:18276594; (TS28, knock-in reporter) PMID:24194600
- Acvr1: (TS28, knock-in reporter) PMID:24194600
- Zbed4: (TS28, knock-in reporter) PMID:24194600
- Psen1 (presenilin 1): (TS28, knock-in reporter) PMID:24194600
- Lama1: (TS28, immunohistochemistry) PMID:28826497
- Ddit3: (TS28, knock-in reporter) PMID:24194600
- Ndrg1: (TS28, knock-in reporter) PMID:24194600
- Emd: (TS28, western) PMID:33514739
- Lum: (TS28, knock-in reporter) PMID:24194600
- Dram2: (TS28, knock-in reporter) PMID:24194600
- Selenos: (TS26, RT-PCR) PMID:21858002
- Ldb3: (TS28, RT-PCR) PMID:32086392
- Nudt14: (TS28, knock-in reporter) PMID:24194600
- Gkn1: (TS28, knock-in reporter) PMID:24194600
- Smim8: (TS28, knock-in reporter) PMID:24194600
- Bcl2l12: (TS28, knock-in reporter) PMID:24194600
- Coro1a: (TS28, knock-in reporter) PMID:24194600
- Myh7: (TS28, immunohistochemistry) PMID:25640239; (TS28, immunohistochemistry) PMID:41772734
- Prelp: (TS28, knock-in reporter) PMID:24194600
- Arhgef15: (TS28, knock-in reporter) PMID:24194600
- Fhod3: (TS28, RT-PCR) PMID:36627242
- Emilin3: (TS28, immunohistochemistry) PMID:22334695
- Zfp106: (TS28, RT-PCR) PMID:27418600
- Erf: (TS28, knock-in reporter) PMID:24194600
- Strn4: (TS28, knock-in reporter) PMID:24194600
- Plpp7: (TS28, RT-PCR) PMID:33514739; (TS28, western) PMID:33514739
- Bmi1: (TS28, knock-in reporter) PMID:24194600
- Tmed10: (TS28, knock-in reporter) PMID:24194600
- Slc39a7: (TS28, knock-in reporter) PMID:24194600
- Ankfy1: (TS28, knock-in reporter) PMID:24194600
- Pum2: (TS28, knock-in reporter) PMID:24194600
- Fscn1 (fascin actin-bundling protein 1): (TS28, knock-in reporter) PMID:24194600
- Mrln: (TS28, RT-PCR) PMID:25640239
- Eef1b2: (TS28, RT-PCR) PMID:24589776; (TS27, RT-PCR) PMID:24589776
- Lamtor1: (TS28, knock-in reporter) PMID:24194600
- Aplnr: (TS28, knock-in reporter) PMID:24194600
- Abca8b: (TS28, knock-in reporter) PMID:24194600
- Ilrun: (TS28, knock-in reporter) PMID:24194600
- Atf6b: (TS28, knock-in reporter) PMID:24194600
- Lrrcc1: (TS28, knock-in reporter) PMID:24194600
- Thbs1: (TS28, knock-in reporter) PMID:24194600
- Fam20a: (TS28, knock-in reporter) PMID:24194600
- Plcb4: (TS28, knock-in reporter) PMID:24194600
- Nr3c1: (TS28, RT-PCR) PMID:30698747
- Phpt1: (TS28, knock-in reporter) PMID:24194600
- Pitx2: (TS28, knock-in reporter) PMID:17166778
- Rgcc: (TS28, knock-in reporter) PMID:24194600
- Lmna: (TS28, western) PMID:33514739
- Cul5: (TS28, knock-in reporter) PMID:24194600
- Phc3: (TS28, knock-in reporter) PMID:24194600
- Cavin3: (TS28, knock-in reporter) PMID:24194600
- Kit: (TS28, knock-in reporter) PMID:24805242
- Cfap68: (TS28, knock-in reporter) PMID:24194600
- Pygo2: (TS28, knock-in reporter) PMID:24194600
- Sik1: (TS28, knock-in reporter) PMID:24194600
- Cul4a: (TS28, knock-in reporter) PMID:24194600
- Klf14: (TS28, knock-in reporter) PMID:24194600
- Pyroxd1: (TS28, western) PMID:41772734
- Myh4: (TS28, immunohistochemistry) PMID:41772734; (TS28, RT-PCR) PMID:20130207
- Cd248: (TS28, knock-in reporter) PMID:24194600
- Actg1: (TS28, knock-in reporter) PMID:24194600
- Krit1: (TS28, knock-in reporter) PMID:24194600
- Ucp3: (TS28, RT-PCR) PMID:20399150
- Arap1: (TS28, knock-in reporter) PMID:24194600
- Vwa1 (von Willebrand factor A domain containing 1): (TS28, knock-in reporter) PMID:24194600
- Notch3: (TS28, knock-in reporter) PMID:24194600
- Prkcq: (TS28, knock-in reporter) PMID:24194600
- Pcp4l1: (TS28, knock-in reporter) PMID:24194600
- Slc25a3: (TS28, RT-PCR) PMID:36627242
- Cdk9: (TS28, knock-in reporter) PMID:24194600
- Wnt5b: (TS28, knock-in reporter) PMID:24194600
- Il6ra: (TS28, knock-in reporter) PMID:24194600
- Fzd2: (TS28, knock-in reporter) PMID:24194600
- Dram1 (DNA-damage regulated autophagy modulator 1): (TS28, knock-in reporter) PMID:24194600
- Nebl (nebulette): (TS28, RT-PCR) PMID:36627242
- Rmp64 (ribonuclease MRP subunit p64): (TS28, knock-in reporter) PMID:24194600
- Sumo1: (TS28, knock-in reporter) PMID:24194600
- Lpp: (TS28, knock-in reporter) PMID:24194600
- Lmnb1: (TS28, western) PMID:33514739
- Rnf10: (TS28, knock-in reporter) PMID:24194600
- Sun2: (TS28, western) PMID:33514739; (TS28, immunohistochemistry) PMID:33514739
- Myod1: (TS25, RT-PCR) PMID:20130207; (TS26, RT-PCR) PMID:20130207; 2 more
- Evi2b: (TS28, knock-in reporter) PMID:24194600
- Ucp2: (TS28, RT-PCR) PMID:20399150
- Mpzl1: (TS28, knock-in reporter) PMID:24194600
- Psme1: (TS28, knock-in reporter) PMID:24194600
- Ifng: (TS28, knock-in reporter) PMID:24194600
- F13a1: (TS28, knock-in reporter) PMID:24194600
- Selenof: (TS26, RT-PCR) PMID:21858002
- Abcf1: (TS28, knock-in reporter) PMID:28542262
- Ube2g1: (TS28, knock-in reporter) PMID:24194600
- H3f3b: (TS28, knock-in reporter) PMID:24194600
- Synm: (TS28, knock-in reporter) PMID:24194600
- Bacc1: (TS28, knock-in reporter) PMID:24194600
- Cox15 (cytochrome c oxidase assembly protein 15): (TS28, knock-in reporter) PMID:24194600
- Vps39: (TS28, knock-in reporter) PMID:24194600
- Myh2: (TS28, immunohistochemistry) PMID:41772734
- Mustn1: (TS28, RT-PCR) PMID:20130207; (TS25, RT-PCR) PMID:20130207; 2 more
- Myh7b (myosin, heavy chain 7B, cardiac muscle, beta): (TS28, RT-PCR) PMID:20154144
- Gmppb: (TS28, western) PMID:38419795; (TS27, western) PMID:38419795; 1 more
- Lama4: (TS28, knock-in reporter) PMID:24194600
- Pdk4: (TS28, knock-in reporter) PMID:24194600
- Ranbp2: (TS28, knock-in reporter) PMID:24194600
- Col1a2: (TS28, immunohistochemistry) PMID:24563484
- Cacnb2: (TS28, knock-in reporter) PMID:24194600
- Asb15: (TS28, knock-in reporter) PMID:24194600
- Fzd5: (TS28, knock-in reporter) PMID:24194600
- Actn2: (TS28, immunohistochemistry) PMID:28826497
- S100a6: (TS28, knock-in reporter) PMID:24194600
- Mid1ip1: (TS28, knock-in reporter) PMID:24194600
- Selenom: (TS26, RT-PCR) PMID:21858002
- Carmn: (TS28, knock-in reporter) PMID:34694145
- Arih2: (TS28, knock-in reporter) PMID:24194600
- Mettl28: (TS28, knock-in reporter) PMID:24194600
- Casc3: (TS28, knock-in reporter) PMID:24194600
- Socs1: (TS28, knock-in reporter) PMID:24194600
- Adcy6: (TS28, knock-in reporter) PMID:24194600
- Igf2bp1: (TS28, western) PMID:21576258
- Postn: (TS28, immunohistochemistry) PMID:24563484
- Ank3: (TS28, RT-PCR) PMID:36627242
- Cyren: (TS28, knock-in reporter) PMID:24194600
- Col6a3: (TS28, immunohistochemistry) PMID:18276594; (TS28, immunohistochemistry) PMID:24563484
- Mymk: (TS28, knock-in reporter) PMID:23868259
- Tmem106b: (TS28, knock-in reporter) PMID:24194600
- Wnt2b: (TS28, knock-in reporter) PMID:24194600
- Rock1: (TS28, RT-PCR) PMID:17606625
- Cntf: (TS28, knock-in reporter) PMID:24194600
- Sostdc1 (sclerostin domain containing 1): (TS28, knock-in reporter) PMID:24194600
- Arhgef12: (TS28, knock-in reporter) PMID:24194600
- Hacl1: (TS28, knock-in reporter) PMID:24194600
- Ube3c: (TS28, knock-in reporter) PMID:24194600
- Bcs1l: (TS28, knock-in reporter) PMID:24194600
- Peli1: (TS28, knock-in reporter) PMID:24194600
- Galnt17: (TS28, knock-in reporter) PMID:24194600
- Cacnb1 (calcium channel, voltage-dependent, beta 1 subunit): (TS28, RT-PCR) PMID:36627242
- Dag1: (TS28, immunohistochemistry) PMID:23940011; (TS26, immunohistochemistry) PMID:23940011; 3 more
- Ace: (TS28, knock-in reporter) PMID:24194600
- Rassf8 (Ras association (RalGDS/AF-6) domain family (N-terminal) member 8): (TS28, knock-in reporter) PMID:24194600
- Gpr20: (TS28, knock-in reporter) PMID:24194600
- Selenon: (TS28, RT-PCR) PMID:19698141; (TS28, RT-PCR) PMID:21858002; 5 more
- Rabl6: (TS28, knock-in reporter) PMID:24194600
- Mfsd2a: (TS28, knock-in reporter) PMID:24194600
- Abi3bp: (TS28, knock-in reporter) PMID:24194600
- Syne3: (TS28, knock-in reporter) PMID:24194600
- Cmklr2: (TS27, RT-PCR) PMID:24589776; (TS28, RT-PCR) PMID:24589776
- Zhx3: (TS28, knock-in reporter) PMID:24194600
- Gpx1: (TS28, knock-in reporter) PMID:24194600; (TS26, RT-PCR) PMID:21858002
- Tmed2: (TS28, RT-PCR) PMID:36627242
- Zzef1: (TS28, knock-in reporter) PMID:24194600
- Ptpn14: (TS28, knock-in reporter) PMID:24194600
- Cops7a: (TS28, knock-in reporter) PMID:24194600
- Vcl: (TS28, western) PMID:33514739
- Patz1: (TS28, knock-in reporter) PMID:24194600
- Ano1: (TS28, western) PMID:36388955; (TS28, RT-PCR) PMID:36388955
- Tcf19: (TS28, RT-PCR) PMID:23860123
- Fjx1: (TS28, knock-in reporter) PMID:24194600
- Rhpn1: (TS28, knock-in reporter) PMID:24194600
- Mir206: (TS28, RT-PCR) PMID:25530839
- Slc25a25: (TS28, knock-in reporter) PMID:24194600
- Lgi4: (TS28, knock-in reporter) PMID:24194600
- Hbs1l: (TS28, western) PMID:30707697
- Ch25h: (TS28, knock-in reporter) PMID:24194600
- Dpm3: (TS28, knock-in reporter) PMID:24194600
- Ube2j1: (TS28, knock-in reporter) PMID:24194600
- Txn1: (TS26, RT-PCR) PMID:21858002
- Ppp4r2: (TS28, knock-in reporter) PMID:24194600
- Herpud2: (TS28, knock-in reporter) PMID:24194600
- Eif4ebp1: (TS28, western) PMID:33514739
- Caskin2: (TS28, knock-in reporter) PMID:24194600
- Fndc3b: (TS28, knock-in reporter) PMID:24194600
- Atrn: (TS28, knock-in reporter) PMID:24194600
- Selenow: (TS26, RT-PCR) PMID:21858002
- Selenot: (TS26, RT-PCR) PMID:21858002
- Cxcl12: (TS28, knock-in reporter) PMID:24194600
- Wfikkn1: (TS28, RT-PCR) PMID:31960486
- Atp2a1: (TS28, western) PMID:25640239; (TS28, RT-PCR) PMID:32086392; 2 more
- Pax7: (TS28, immunohistochemistry) PMID:33514739; (TS28, knock-in reporter) PMID:24194600
- Tm4sf4: (TS28, knock-in reporter) PMID:24194600
- Klf9: (TS28, knock-in reporter) PMID:24194600
- Snai2: (TS28, knock-in reporter) PMID:24194600
- Lef1 (lymphoid enhancer binding factor 1): (TS28, knock-in reporter) PMID:24194600
- Mir1a-1: (TS28, RT-PCR) PMID:25530839
- Per1: (TS28, RT-PCR) PMID:35149920
- Prrx1: (TS28, northern) PMID:11747080; (TS28, western) PMID:11747080
- Prkab1: (TS28, knock-in reporter) PMID:24194600
- Tmem119: (TS28, knock-in reporter) PMID:24194600
- Smtnl1: (TS28, western) PMID:18310078
- Klhl41 (kelch-like 41): (TS28, northern) PMID:28826497
- Mrpl47: (TS28, knock-in reporter) PMID:24194600
- Dmd (dystrophin, muscular dystrophy): (TS28, immunohistochemistry) PMID:41772734
- Nub1: (TS28, knock-in reporter) PMID:24194600
- Nos1: (TS26, western) PMID:23940011; (TS26, immunohistochemistry) PMID:23940011; 3 more
- Rock2: (TS28, RT-PCR) PMID:17606625
- Afap1l2: (TS28, knock-in reporter) PMID:24194600
- Atf2: (TS28, knock-in reporter) PMID:24194600
- Zdbf2: (TS28, RT-PCR) PMID:24589776; (TS27, RT-PCR) PMID:24589776
- Ubxn2a: (TS28, knock-in reporter) PMID:24194600
- Lrrc8a: (TS28, knock-in reporter) PMID:24194600
- Selenok: (TS26, RT-PCR) PMID:21858002
- Tmem184b: (TS28, knock-in reporter) PMID:24194600
- Tnxb: (TS28, immunohistochemistry) PMID:24563484
- Mstn: (TS28, northern) PMID:9139826
- Il33 (interleukin 33): (TS28, knock-in reporter) PMID:24194600
- Txndc5: (TS28, knock-in reporter) PMID:24194600
- Rnf121: (TS28, knock-in reporter) PMID:24194600
- Vti1a: (TS28, knock-in reporter) PMID:24194600
- Thbd: (TS28, knock-in reporter) PMID:24194600
- Bmal1: (TS28, RT-PCR) PMID:35149920
- Tent4a: (TS28, knock-in reporter) PMID:24194600
- Popdc3: (TS28, knock-in reporter) PMID:24194600
- Med28: (TS28, knock-in reporter) PMID:24194600
- Kcna1: (TS28, knock-in reporter) PMID:24194600
- Plin4: (TS28, knock-in reporter) PMID:24194600
- Prpf18: (TS28, knock-in reporter) PMID:24194600
- Mcam: (TS28, knock-in reporter) PMID:24194600
- Nampt: (TS28, knock-in reporter) PMID:24194600
- Ippk: (TS28, knock-in reporter) PMID:24194600
- Pcdh18: (TS28, knock-in reporter) PMID:24194600
- Cd163: (TS28, knock-in reporter) PMID:24194600
- Fth1: (TS28, knock-in reporter) PMID:24194600
- Cacna1s: (TS28, RT-PCR) PMID:22140091; (TS28, immunohistochemistry) PMID:21858002
- Fam20c (FAM20C, golgi associated secretory pathway kinase): (TS28, knock-in reporter) PMID:24194600
- Stac3: (TS28, RT-PCR) PMID:23818578
- Tmem14c: (TS23, RNA in situ) PMID:21267068
- Adra2a: (TS28, knock-in reporter) PMID:24194600
- Inf2: (TS28, knock-in reporter) PMID:24194600
- Lhx6: (TS28, knock-in reporter) PMID:24194600
- Arglu1: (TS28, RT-PCR) PMID:30698747
- Gnpda2: (TS28, knock-in reporter) PMID:24194600
- Adamts15: (TS28, knock-in reporter) PMID:24194600
- Popdc1: (TS28, knock-in reporter) PMID:24194600
- Itga7: (TS28, immunohistochemistry) PMID:18611855
- Gjc1: (TS28, knock-in reporter) PMID:24194600
- Ypel3 (yippee like 3): (TS28, knock-in reporter) PMID:24194600
- Ncoa1: (TS28, knock-in reporter) PMID:24194600
- Rptor: (TS28, western) PMID:33514739
- Wtip: (TS28, knock-in reporter) PMID:24194600
- Ssbp2 (single-stranded DNA binding protein 2): (TS28, knock-in reporter) PMID:24194600
- Cilk1: (TS28, knock-in reporter) PMID:24194600
- Btbd3: (TS28, knock-in reporter) PMID:24194600
- Pms1: (TS28, knock-in reporter) PMID:24194600
- Pelo: (TS28, western) PMID:30707697
- Apbb2: (TS28, knock-in reporter) PMID:24194600

Further genes annotated to more specific terms (5):
- Ash1l (ASH1 like histone lysine methyltransferase)
- Atp1a1 (ATPase, Na+/K+ transporting, alpha 1 polypeptide)
- Mybpc1 (myosin binding protein C, slow-type)
- Mybpc2 (myosin binding protein C, fast-type)
- Ttn (titin)
